Disease: Infective endocarditis
Species: Homo sapiens
Database: DisGeNET, all sources
UMLS: C1541923
Class: Disease or Syndrome

Score 0.1 to 0.3 (1):
- SMUG1 (single-strand-selective monofunctional uracil-DNA glycosylase 1)

Score below 0.1, mostly text-mined (61):
SLC9A6, FN1, CRP, IL6, VWF, AQP9, ARSD, F2, FCGR2A, IL10, INSRR, ITGA2B, TNF, APOA1, CALCA, CASP9, SERPINH1, ACE, DCR, DNASE1, ENO1, F5, GAPDH, GPI, ICAM1,
IL1B, ITGB3, LBP, MMP12, MTM1, SERPINA5, PCYT1A, PLG, PTH, S100A11, CCL2, CCL4, SELE, SSRP1, TLR1, TLR2, TLR4, TYROBP, UROD, CCDC6, ABCG2, TLR6, CNMD, ADAMTS13, MCF2L2,
IL23A, TREM1, CHPT1, MAVS, MANEA, DHDDS, NLRP6, CYP4V2, LINC01672, TST1, CERNA3
